Syncamptodactyly scoliosis
Homo sapiens, Enrichr library Rare Diseases GeneRIF Gene Lists

Set type: genes associated with a disease
Resource: https://www.ncbi.nlm.nih.gov/gene/about-generif

Genes (239):
AANAT ACE ACP5 ACTN3 ADAMTS5 ADGRG6 AGER AKT1 ALMS1 ALPL ALS2 APC ARID1A AVPR2 BMP1 BMP2 BMP4 BMP7 BMPER BNC2 BRWD3 CALM1 CANT1 CASK CAVIN1
CCL11 CCN6 CD47 CELSR2 CFTR CHAD CHD7 CHL1 CHRNG CNTNAP2 COL10A1 COL11A1 COL1A1 COL1A2 COL27A1 COL2A1 COL6A3 COMP CRLF1 CSTB DLL3 DMD DPP9 DSCAM DUSP6
DYSF ECEL1 ECHS1 ELAVL1 ELN EMC1 ESR1 ESR2 EXOC6B EXT1 EXT2 FBN1 FBN2 FBN3 FGD4 FGFR3 FHL1 FKBP10 FKBP14 FKTN FLNB FN1 FOXC2 FOXG1 FXN
GAL3ST4 GAS1 GC GDF3 GH1 GHR GNPTG GOSR2 GPER1 GPR50 H19 HES7 HOXD10 HSPG2 HTR1A HTR1B HTRA1 ICAM1 IER3IP1 IFITM5 IFNG IGF1 IGF1R IL17A IL17RC
IL1B IL6 ITGAV ITGB3 KLHL7 KRT8 KY LAMA2 LAPTM4B LBX1 LCT LEP LEPR LGALS1 LHX3 LMX1A LOX LOXL1 LOXL2 LOXL3 LOXL4 LRP4 MAGI1 MAPK7 MATN1
MECP2 MEGF10 MEIS1 MEOX1 MESP2 MID1IP1 MIR10B MIR21 MIR221 MIR4300 MMP3 MMP9 MPZ MTMR2 MTNR1A MTNR1B MYH3 MYH7 NAA10 NALCN NF1 NFIX NIN NLRP3 NOTCH3
NPPC NPR2 NSD1 NTF3 OPRM1 PALM2AKAP2 PANX1 PAX1 PDCD10 PELP1 PIEZO2 PIK3CA PLOD1 PLOD2 PMP22 POC5 POSTN PRKCE PRX PTEN PTPN11 RHOC RIN2 RIT1 ROBO3
ROR2 RORA RPS6KA3 RUNX2 RYR1 SATB2 SELENON SERPINA1 SH3GL1 SH3TC2 SHOX SIM2 SIRT1 SLC35A3 SMARCA4 SMARCB1 SMARCE1 SMC1A SMN1 SMS SNRPB SOCS3 SOX3 SPAST ST3GAL5
STAC3 STAT3 STXBP1 TBL1XR1 TBX6 TGFB1 TGFB2 TGFBR2 THRSP TIMP2 TLR2 TMEM165 TNF TNFRSF10A TNFRSF10B TNFRSF11A TNFRSF11B TNFRSF1A TNFRSF1B TNFSF10 TNFSF11 TNIK TPH1 TPM2 TPM3
TRAPPC11 TRPV4 TTK TUBA1A TUBB2B TYK2 USP9X VANGL1 VDR WNT3A XYLT1 YAP1 ZC4H2 ZNF469
